Organism: Homo sapiens
Source: DSigDB
Evidence: approved drug, PubChem bioassay activity

Targets (4):
- ABCB1 (ATP binding cassette subfamily B member 1)
- ADRA1A (adrenoceptor alpha 1A)
- ADRA1B (adrenoceptor alpha 1B)
- ADRA1D (adrenoceptor alpha 1D)

Compound: MIDODRINE HYDROCHLORIDE
